Compound: (-)-(S)-BAYK8644
Species: Homo sapiens
Database: DGIdb

Targets (4):
- CACNA1S (calcium voltage-gated channel subunit alpha1 S): activator; GuideToPharmacology
- CACNA1D (calcium voltage-gated channel subunit alpha1 D): activator; GuideToPharmacology
- CACNA1C (calcium voltage-gated channel subunit alpha1 C): activator; GuideToPharmacology
- CACNA1F (calcium voltage-gated channel subunit alpha1 F): activator; GuideToPharmacology
